GO term: RNA endonuclease activity
Species: Dictyostelium discoideum
Database: Gene Ontology annotations
Description: Catalysis of the cleavage of ester linkages within ribonucleic acid by creating internal breaks.
Identifier: GO:0004521
Synonyms: endoribonuclease activity
Parent terms: is a endonuclease activity; is a RNA nuclease activity
Child terms with annotated genes: ribonuclease MRP activity (1); tRNA-intron lyase activity (3); RNA endonuclease activity producing 5'-phosphomonoesters, hydrolytic mechanism (26); ribonuclease T2 activity (2)
Aspect: molecular function
Evidence codes: IBA biological aspect of ancestor; IEA electronic annotation; ISS sequence or structural similarity

Genes annotated directly (2):
- ints11 (RNA-metabolising metallo-beta-lactamase domain-containing protein): enables, ISS; IBA
- ireA (IRE family protein kinase): enables, IEA; ISS; IBA

Genes annotated directly: enables, IBA (15):
agnD agnA agnB DDB_G0267596 rcl1 snd1 DDB_G0295845 DDB_G0276713 DDB_G0284837 agnC cpsf3 DDB_G0287551 agnE DDB_G0272176 ddiA

Genes annotated directly: enables, IEA; IBA (9):
- DDB_G0279821 (hypothetical protein)
- irlA (IRE family protein kinase)
- irlB-1 (IRE family protein kinase)
- irlB-2 (IRE family protein kinase)
- irlC (IRE family protein kinase)
- irlD (IRE family protein kinase)
- irlE (IRE family protein kinase)
- irlF-1 (IRE family protein kinase)
- irlF-2 (IRE family protein kinase)

Further genes annotated to more specific terms (29):
DDB_G0277337, DDB_G0288027, DDB_G0291496, DDB_G0276531, drnB, drnA-2, DDB_G0280259, DDB_G0281695, drpp40, DDB_G0289215, pop1, DDB_G0282855, DDB_G0270070, pop4, DDB_G0276633, DDB_G0273777, pop5, DDB_G0273343, DDB_G0277705, rnaseh2a, drnA-1, DDB_G0290623, DDB_G0275469, DDB_G0273165, drpp30,
drpp20, DDB_G0273907, DDB_G0269426, DDB_G0287135
